Organism: Xenopus laevis
Source: Gene Ontology annotations
Aspect: biological process
Evidence codes: IEA electronic annotation; ISS sequence or structural similarity

Genes annotated directly (3):
- nsun2.S (NOP2/Sun RNA methyltransferase 2 S homeolog): acts upstream of or within, ISS
- ociad1.L (OCIA domain containing 1 L homeolog): acts upstream of or within, IEA
- smyd5.L (SMYD family member 5 L homeolog): acts upstream of or within, ISS

Further genes annotated to more specific terms (5):
- nudt21.L (nudix hydrolase 21 L homeolog)
- rbm24.L (RNA binding motif protein 24 L homeolog)
- rbm24.S (RNA binding motif protein 24 S homeolog)
- zfp36l2.L (ZFP36 ring finger protein-like 2 L homeolog)
- zfp36l2.S (ZFP36 ring finger protein-like 2 S homeolog)

GO term: regulation of stem cell differentiation
Any process that modulates the frequency, rate or extent of stem cell differentiation.
Identifier: GO:2000736
Parent terms: is a regulation of cell differentiation
Regulates: regulates stem cell differentiation
Child terms with annotated genes: negative regulation of stem cell differentiation (2); positive regulation of stem cell differentiation (3)
